microRNA set: purine deoxyribonucleoside metabolic process (GO:0046122)
Species: Homo sapiens
Database: miEAA, GO Annotations indirect mature

microRNAs (2):
hsa-miR-297 hsa-miR-34a-5p
